BL1657 (SMG1)
Homo sapiens, Harmonizome dataset NURSA Protein Complexes

Set type: protein complex
Association: protein-protein complex associations by identification of protein in complex recovered using IP-MS
Measurement: protein complex by immuno-precipitation followed by mass spectrometry

Genes (282):
AARS1, ACTA1, ACTB, ACTBL2, ACTC1, ACTL6A, ACTN4, AHCY, ALDOA, ANXA1, ANXA2, API5, ARID2, ASNS, ASS1, B3GLCT, BSN, CAND1, CAT, CBR1, CCAR1, CCAR2, CCDC92, CCT2, CCT4,
CCT5, CCT6A, CCT7, CCT8, CDC5L, CLIC1, CLTC, CLTCL1, CMBL, CNOT1, CNOT12, COPZ1, CPS1, CSE1L, CSRP1, DDB1, DDX17, DDX19A, DDX21, DDX39A, DDX3X, DDX46, DDX5, DDX50, DDX52,
DHX15, DIDO1, DKC1, DNAJC5B, DSG1, DSP, DUSP9, EEF1A1, EEF1A2, EEF1D, EEF1G, EEF2, EFTUD2, EHBP1, EIF2S1, EIF2S3, EIF3L, EIF4A3, ELOA, ENO1, ENO3, EPRS1, EXOSC10, EXOSC9, EZR,
FASN, FIP1L1, FNBP4, FSCN1, FUBP1, G6PD, GAPDH, GPI, GSTM3, GTF2I, GTF3C2, GTF3C5, H2AC8, H2BC10, HCFC1, HLTF, HNRNPA1, HNRNPF, HNRNPK, HNRNPM, HNRNPU, HRNR, HSP90AA1, HSP90AB1, HSP90B1,
HSPA1B, HSPA1L, HSPA4, HSPA5, HSPA6, HSPA8, HSPB1, HSPD1, HSPH1, IARS1, IGFBP3, ILF3, IPO5, IQGAP1, JUP, KARS1, KDM1A, KIF23, KIFC1, KPNA2, KPNB1, LDHA, LDHB, LMNA, MAD1L1,
MARS1, MATR3, MDC1, MDH1, MGA, MKI67, MSH2, MTAP, MTREX, MTSS2, MYH9, MYL6, MYO1F, NARS1, NBN, NCOR1, NDRG1, NHP2, NME1, NNMT, NONO, NOP56, NPM1, NSUN2, NUCLEOLIN,
NUMA1, P4HB, PAICS, PARP1, PBRM1, PCMT1, PCMTD2, PDIA3, PFKL, PFKM, PFKP, PFN1, PGAM1, PGK1, PHGDH, PKM, PLEC, POLR1A, POLR1B, POLR1G, PPIA, PPP2CA, PRDX1, PRDX2, PRDX6,
PRKDC, PRPF4, PSMB1, PSMB4, PSMB5, PSMB6, PSMC1, PSMC2, PSMC3, PSMC5, PSMC6, PSMD1, PSMD11, PSMD2, PSMD3, PSMD4, PSMD6, PSMD7, PTBP1, PUF60, PWP2, RACGAP1, RAD54B, RAN, RAVER1,
RBM15, RBM25, RBM39, RBP7, RFC1, RFC2, RFC3, RFC4, RIF1, RPL11, RPL13, RPL19, RPL21, RPL7, RPLP0, RPLP1, RPLP2, RPS17, RPS27A, RRM2, RUVBL1, RXRA, S100A6, S100A9, SEPTIN9,
SERPINH1, SF3B1, SF3B3, SFPQ, SMARCC2, SMC1A, SMC3, SOD1, SP1, SRP14, SUPT16H, TAGLN2, TARDBP, TARS1, TBC1D20, TBL3, TCOF1, TCP1, TFAP4, TKT, TOP1, TOP2A, TOP2B, TP53BP1, TPI1,
TPM3, TPR, TRIM28, TRIP13, TRMT1L, TUBA1B, TUBA3E, TUBB, TUBB4B, TUBB6, TXN, TXNRD1, U2AF1, U2AF2, UBA1, UBR5, UPF1, USP39, VARS1, VCP, VIM, WDR3, WDR36, XRCC6, YWHAB,
YWHAE, YWHAG, YWHAQ, YWHAZ, ZFP92, ZKSCAN4, ZMYND8
